Organism: Rattus norvegicus
Source: miEAA, GO Annotations indirect mature

microRNAs (1):
rno-miR-9a-3p

microRNA set: ATPase-coupled monoatomic cation transmembrane transporter activity (GO:0019829)
